# class II DNA-(apurinic or apyrimidinic site) endonuclease activity

Organism: Sus scrofa
Source: Gene Ontology annotations
Aspect: molecular function
Evidence codes: IEA electronic annotation

Catalysis of the hydrolysis of ester linkages immediately 5' to an apurinic/apyrimidinic (AP; also called abasic) site within a deoxyribonucleic acid molecule by creating internal breaks, generating a single-strand break with 5'-deoxyribose phosphate and 3'-hydroxyl ends.

Genes annotated directly (1):
- APEX1 (apurinic/apyrimidinic endodeoxyribonuclease 1): enables, IEA

Identifier: GO:0052720
Synonyms: class II DNA-(apurinic or apyrimidinic site) lyase activity
Parent terms: is a DNA-(apurinic or apyrimidinic site) endonuclease activity; is a DNA endonuclease activity, producing 5'-phosphomonoesters
